# Xeroderma Pigmentosum, Complementation Group D

Organism: Homo sapiens
Source: DisGeNET, all sources
Class: Disease or Syndrome

Score 0.3 or more (1):
- ERCC2 (ERCC excision repair 2, TFIIH core complex helicase subunit)

Score 0.1 to 0.3 (3):
ERCC1, XRCC1, XRCC3

Score below 0.1, mostly text-mined (66):
OGG1, ERCC3, APEX1, CDA, TP53, GTF2H5, ERCC5, GTF2H1, GTF2H2, GTF2H3, GTF2H4, APOBEC3B, GSTM1, GSTP1, GSTT1, RRM1, TYMS, NR1H2, HPGDS, AHR, ATM, BAG1, CCND1, BCL2, BCR,
CDK4, EGFR, ERCC6, FANCG, GSK3B, ICAM1, MGMT, MNAT1, MTHFR, MTRR, NBN, PAH, PCNA, PPP1R1A, RAD51, SLC35A2, UGT1A, XPA, XRCC2, XRCC4, PEA15, SIRT1, CIAO2B, UGT1A10, UGT1A8,
UGT1A7, UGT1A6, UGT1A5, UGT1A9, UGT1A4, UGT1A1, UGT1A3, MARCHF1, NLRP2, UGGT1, RLFP1, MMS19, PDIK1L, HFM1, TSLIG1, XRCC6P5

UMLS: C0268138
